# Gatifloxacin

Organism: Homo sapiens
Source: DSigDB
Evidence: PubChem bioassay activity

Targets (5):
- ESR1 (estrogen receptor 1): Potency 26.6032 uM
- HTT (huntingtin)
- SLC5A7 (solute carrier family 5 member 7)
- TDP1 (tyrosyl-DNA phosphodiesterase 1): Potency 10.0 uM
- VDR (vitamin D receptor): Potency 39.8107 uM
